Organism: Homo sapiens
Source: Harmonizome dataset HMDB Metabolites of Enzymes
Set type: metabolite
Association: protein-metabolite associations by manual literature curation
Measurement: association by literature curation

Genes (34):
DGAT2 CD36 APOB APOA5 LIPA CPT1A CPT2 LIPE PLB1 PNLIP P4HB MOGAT3 PNLIPRP2 CEL MOGAT2 CETP CPT1B CES1 LPL APOC3 LIPC PNPLA3 APOE MTTP LIPF
LIPG PNPLA4 APOA4 SLC27A1 PNLIPRP1 MGLL MOGAT1 DGAT1 APOA1

Set: TG(20:2n6/22:5(4Z,7Z,10Z,13Z,16Z)/22:2(13Z,16Z))
Link: http://www.hmdb.ca/metabolites/HMDB53553
